MP:0010052 increased grip strength
Mus musculus, Enrichr library MGI Mammalian Phenotype 2017

Set type: genes associated with a phenotype

Genes (78):
- Abcg2 (ATP binding cassette subfamily G member 2 (Junior blood group))
- Abtb2 (ankyrin repeat and BTB domain containing 2)
- Adgrf5 (adhesion G protein-coupled receptor F5)
- Ago3 (argonaute RISC catalytic subunit 3)
- Akr1b10 (aldo-keto reductase family 1, member B10)
- Aldh1b1 (aldehyde dehydrogenase 1 family, member B1)
- Alk (anaplastic lymphoma kinase)
- Arrb2 (arrestin, beta 2)
- Bag3 (BCL2-associated athanogene 3)
- C1ORF198
- Casp12 (caspase 12)
- Cbx2 (chromobox 2)
- Cbx5 (chromobox 5)
- Cd200 (CD200 molecule)
- Cd55 (CD55 molecule, decay accelerating factor for complement)
- Cdc20 (cell division cycle 20)
- Chd1 (chromodomain helicase DNA binding protein 1)
- Chd2 (chromodomain helicase DNA binding protein 2)
- Cirsr (corepressor of RBPJ and splicing regulator)
- Col24a1 (collagen, type XXIV, alpha 1)
- Comt (catechol-O-methyltransferase)
- Cript (cysteine-rich PDZ-binding protein)
- Dlg4 (discs large MAGUK scaffold protein 4)
- Dnaja1 (DnaJ heat shock protein family (Hsp40) member A1)
- Dnmt3a (DNA methyltransferase 3A)
- Dpm1 (dolichyl-phosphate mannosyltransferase subunit 1, catalytic)
- Edc4 (enhancer of mRNA decapping 4)
- Ehmt1 (euchromatic histone methyltransferase 1)
- Ell2 (elongation factor for RNA polymerase II 2)
- Elmo1 (engulfment and cell motility 1)
- Espnl (espin-like)
- Fam161a (family with sequence similarity 161, member A)
- Galk2 (galactokinase 2)
- Ghrhr (growth hormone releasing hormone receptor)
- Hsp90aa1 (heat shock protein 90, alpha (cytosolic), class A member 1)
- Kif3b (kinesin family member 3B)
- Klhl18 (kelch-like 18)
- Ldlr (low density lipoprotein receptor)
- Lpin1 (lipin 1)
- Lrmda (leucine rich melanocyte differentiation associated)
- Lta (lymphotoxin A)
- Lyst (lysosomal trafficking regulator)
- Mcm4 (minichromosome maintenance complex component 4)
- Mdk (midkine)
- Mthfsl (5, 10-methenyltetrahydrofolate synthetase-like)
- Myo15a (myosin XVA)
- Ndufa8 (NADH:ubiquinone oxidoreductase subunit A8)
- Nfkbil1 (nuclear factor of kappa light polypeptide gene enhancer in B cells inhibitor like 1)
- Nrbp1 (nuclear receptor binding protein 1)
- Nxn (nucleoredoxin)
- Ogdh (oxoglutarate (alpha-ketoglutarate) dehydrogenase (lipoamide))
- Phpt1 (phosphohistidine phosphatase 1)
- Pigh (phosphatidylinositol glycan anchor biosynthesis, class H)
- Pitx2 (paired-like homeodomain transcription factor 2)
- Pitx3 (paired-like homeodomain transcription factor 3)
- Pls3 (plastin 3 (T-isoform))
- Popdc1 (popeye domain cAMP effector 1)
- Pth1r (parathyroid hormone 1 receptor)
- Rbmx (RNA binding motif protein, X chromosome)
- Recql4 (RecQ protein-like 4)
- RNASET2
- Rspo1 (R-spondin 1)
- Setdb2 (SET domain, bifurcated 2)
- Sgms1 (sphingomyelin synthase 1)
- Slc20a2 (solute carrier family 20, member 2)
- Slc24a5 (solute carrier family 24, member 5)
- Slc29a1 (solute carrier family 29 (nucleoside transporters), member 1)
- Slc2a5 (solute carrier family 2 (facilitated glucose transporter), member 5)
- Slc5a7 (solute carrier family 5 (choline transporter), member 7)
- Srp9 (signal recognition particle 9)
- Stx3 (syntaxin 3)
- Syn3 (synapsin III)
- Tram2 (translocating chain-associating membrane protein 2)
- Ube2o (ubiquitin-conjugating enzyme E2O)
- Usp19 (ubiquitin specific peptidase 19)
- Wsb2 (WD repeat and SOCS box-containing 2)
- Xbp1 (X-box binding protein 1)
- Zfp287 (zinc finger protein 287)
